Gene list: GOMF_EXOGENOUS_PROTEIN_BINDING
Species: Homo sapiens
Database: MSigDB 2026.2.Hs, GO molecular function
Description: exogenous protein binding
Exact source: GO:0140272

Members (40):
- CXCR4 (C-X-C motif chemokine receptor 4)
- SLC3A2 (solute carrier family 3 member 2)
- CLEC4G (C-type lectin domain family 4 member G)
- CLEC4M (C-type lectin domain family 4 member M)
- VLDLR (very low density lipoprotein receptor)
- SLAMF1 (signaling lymphocytic activation molecule family member 1)
- BSG (basigin (Ok blood group))
- CLDN1 (claudin 1)
- CD55 (CD55 molecule (Cromer blood group))
- DPP4 (dipeptidyl peptidase 4)
- AXL (AXL receptor tyrosine kinase)
- LRP4 (LDL receptor related protein 4)
- HAVCR1 (hepatitis A virus cellular receptor 1)
- CD81 (CD81 molecule)
- NECTIN1 (nectin cell adhesion molecule 1)
- CLDN6 (claudin 6)
- NECTIN2 (nectin cell adhesion molecule 2)
- SLC7A1 (solute carrier family 7 member 1)
- TYRO3 (TYRO3 protein tyrosine kinase)
- ALB (albumin)
- DAG1 (dystroglycan 1)
- ANP32A (acidic nuclear phosphoprotein 32 family member A)
- ACE2 (angiotensin converting enzyme 2)
- HYAL2 (hyaluronidase 2)
- SLC20A2 (solute carrier family 20 member 2)
- CD209 (CD209 molecule)
- CLEC5A (C-type lectin domain containing 5A)
- PVR (PVR cell adhesion molecule)
- MYH9 (myosin heavy chain 9)
- GPR15 (G protein-coupled receptor 15)
- MYH10 (myosin heavy chain 10)
- SIVA1 (SIVA1 apoptosis inducing factor)
- LRP1 (LDL receptor related protein 1)
- CD4 (CD4 molecule)
- CLDN9 (claudin 9)
- ILF3 (interleukin enhancer binding factor 3)
- PLSCR1 (phospholipid scramblase 1)
- CR2 (complement C3d receptor 2)
- CCR5 (C-C motif chemokine receptor 5)
- XPR1 (xenotropic and polytropic retrovirus receptor 1)
